Organism: Homo sapiens
Source: Harmonizome dataset DisGeNET Gene-Disease Associations
Set type: disease
Association: gene-disease associations curated from genetic association studies
Measurement: genetic association by data aggregation from genome-wide association and other genetic association studies

Genes (7):
- AR (androgen receptor)
- CYP1A1 (cytochrome P450 family 1 subfamily A member 1)
- CYP1B1 (cytochrome P450 family 1 subfamily B member 1)
- CYP27B1 (cytochrome P450 family 27 subfamily B member 1)
- PIP (prolactin induced protein)
- SRD5A2 (steroid 5 alpha-reductase 2)
- VIP (vasoactive intestinal peptide)

Gene list: Acquired Phimosis
Link: https://www.disgenet.org/browser/0/1/0/C0403766
